Organism: Homo sapiens
Source: Enrichr library Rummagene signatures
Set type: gene sets mined from supplementary tables of open-access papers
Resource: https://rummagene.com/

Labelled up (1766):
AAMP, AARS1, AASS, ABCA7, ABCB8, ABCF2, ABCF2-H2BK1, ABHD2, ABHD8, ABTB2, ACAA1, ACAT1, ACBD7, ACLY, ACOT8, ACOX1, ACP6, ACTB, ACTL6A, ACTR2, ACYP1, ADD1, ADIPOR2, ADNP2, ADRM1,
AEN, AFMID, AGPAT1, AGPAT5, AGPS, AIMP2, AK2, AKAP8, AKAP8L, ALDH1B1, ALDH3A2, ALDH4A1, ALG10, ALG10B, ALG11, ALG12, ALKBH3, ALKBH6, ALS2, AMD1, AMER1, AMN1, ANG, ANKRD12, ANKRD13C,
ANKRD27, ANKRD39, ANKRD49, ANKRD54, ANKS3, ANKZF1, ANLN, ANP32A, ANP32CP, ANP32E, ANXA6, AP3M2, AP4B1, AP4M1, AP5Z1, APBB3, APEH, APEX1, APLP2, APPL1, APTX, AQR, ARAF, ARF4, ARFGAP2,
ARHGAP1, ARHGAP19, ARHGAP31, ARHGAP33, ARL13B, ARL16, ARL8B, ARMC1, ARMC9, ARRB2, ARRDC4, ARVCF, ASB2, ASB7, ASL, ASPM, ATAD3A, ATAD3B, ATAD3C, ATF6B, ATF7IP2, ATG9A, ATP5F1B, ATP5F1E, ATP5F1EP2,
ATP5IF1, ATP5MC1, ATP5MK, ATP5PD, ATP6AP1, ATP6AP2, ATP6V1D, ATP9B, ATPAF1, ATPAF2, ATR, AURKA, AURKB, AVPI1, B2M, B9D2, BABAM1, BAD, BAG4, BAK1, BAZ1B, BBIP1, BBS1, BBS10, BBS12,
BBX, BCAS3, BCKDHB, BCL6, BCO2, BET1, BIVM, BLM, BLOC1S6, BLVRB, BORA, BPNT1, BRD3OS, BRD8, BRIP1, BRK1, BRMS1L, BSDC1, BST2, BTD, BTN2A1, BTN2A2, BTN2A3P, BUB1, BUB1B-PAK6,
BUB3, BUD23, C1GALT1C1, C1RL, C2CD4D, CAB39L, CABIN1, CABLES2, CACYBP, CAGE1, CALCRL, CALR, CALR3, CALU, CAMK2D, CAMTA1, CANX, CAPSL, CASP8AP2, CAT, CBX5, CBX8, CCDC134, CCDC137, CCDC146,
CCDC148, CCDC159, CCDC163, CCDC191, CCDC28A, CCDC51, CCDC66, CCDC77, CCDC85C, CCDC97, CCNA2, CCNB1, CCNB1IP1, CCNB2, CCNF, CCNG1, CCNJ, CCNL2, CCNT1, CCNT2, CCNYL1, CCNYL2, CCNYL3, CCT2, CCT3,
CCT6A, CCT8, CD164, CD19, CD1D, CD300C, CD46, CD70, CD74, CDC123, CDC20, CDC23, CDC25B, CDC27, CDC42, CDC6, CDCA5, CDCA7, CDCA7L, CDCA8, CDK1, CDK16, CDK5R2, CDK5RAP1, CDK5RAP3,
CDKL2, CDKL5, CDKN3, CDON, CDR2, CDS2, CEBPG, CELF3, CENPA, CENPF, CENPK, CENPL, CENPP, CENPQ, CENPU, CEP152, CEP162, CEP164, CEP192, CEP290, CEP41, CEP63, CEP68, CEP85, CERS6,
CETN2, CETN3, CFAP184, CFAP251, CFAP36, CFAP43, CFL1, CGRRF1, CH25H, CHAC1, CHCHD2, CHCHD2P9, CHCHD3, CHCHD6, CHCHD7, CHD2, CHD6, CHD8, CHEK2, CHKA, CHMP3, CIAO3, CIITA, CIT, CKAP2,
CKAP2L, CKAP5, CKS1B, CKS2, CLNK, CLP1, CLSPN, CLSTN3, CLTA, CNBP, CNDP2, CNEP1R1, CNIH4, CNNM2, CNOT6, CNPY3, CNPY4, CNRIP1, CNST, COA4, COMMD6, COPS2, COPS4, COPS5, COPS7A,
COPZ1, COQ10B, COQ3, COQ7, COQ8A, CORO1C, CORO7, COTL1, COX15, COX16, COX6B1, COX6C, COX8A, CPTP, CRCP, CREB3L3, CREB3L4, CREG1, CRELD1, CRELD2, CROT, CRY2, CRYZL1, CS, CSE1L,
CSNK2A1, CSNK2A3, CSTF1, CSTF2, CTH, CTNNBL1, CTNND1, CTNS, CTTNBP2NL, CWC15, CWC27, CYB561D1, CYB5A, CYB5B, CYB5R5, CYCS, CYLD, CYP2R1, CYP51A1, CYTH2, DARS2, DBT, DCAF11, DCAF4, DCAF4L1,
DCAF4L2, DCAF7, DCBLD2, DCLRE1C, DCP2, DCTN3, DCTPP1, DCUN1D4, DCUN1D5, DDA1, DDIT3, DDIT4, DDOST, DDX10, DDX24, DDX39A, DDX41, DDX49, DDX50, DECR1, DEF6, DEPDC1, DEPDC1B, DERL1, DERL3,
DEXI, DGKH, DHCR24, DHCR7, DHODH, DHRS7B, DHTKD1, DHX15, DHX29, DHX34, DHX36, DHX38, DHX58, DIAPH3, DLGAP5, DNAI3, DNAI4, DNAJB11, DNAJB5, DNAJB9, DNAJC14, DNAJC17, DNAJC18, DNAJC24, DNAJC28,
DNAJC3, DNAJC30, DNAJC8, DNTTIP2, DOHH, DOLPP1, DPAGT1, DPF3, DPH2, DPH3, DPH3P1, DPM1, DPP3, DPP9, DPY19L3, DRC12, DRC3, DRC9, DROSHA, DSE, DTL, DTWD1, DTWD2, DTYMK, DUSP10,
DUSP23, DVL2, DYNLRB1, DYNLT2, DZANK1, E2F1, E2F3, E2F4, E2F7, E2F8, EAF2, EARS2, EBP, ECE1, ECSIT, EDF1, EEA1, EFCAB11, EFCAB14, EFCAB6, EHD4, EIF2A, EIF2AK3, EIF2B2, EIF2B3,
EIF2S3, EIF2S3B, EIF3D, EIF3E, EIF3F, EIF4A1, EIF4G2, EIF5, ELAC2, ELAVL1, ELK1, ELMO2, ELMOD2, ELOC, ELOVL5, ELOVL6, EMC2, EMC9, EML2, ENDOG, ENPP2, ENPP4, ENTPD7, EPB41, EPHB1,
EPM2AIP1, ERCC2, ERCC5, ERCC8, ERI3, ERICH1, ERICH6, ERP29, ESCO2, ESPL1, ETFDH, EWSR1, EXD2, EXOC4, EXOSC1, EXOSC5, EXOSC6, EXPH5, EZH2, F11R, FAF1, FAHD1, FAM110A, FAM117A, FAM185A,
FAM204A, FAM32A, FAN1, FANCA, FANCD2, FANCF, FANCG, FANCM, FAR1, FARSA, FASTKD3, FBH1, FBXL13, FBXO24, FBXO38, FBXO5, FBXO9, FBXW11, FCHO1, FCHO2, FDFT1, FDPS, FH, FHIP1B, FHIT,
FICD, FKBP14, FKBP3, FKBP8, FKBPL, FLAD1, FLYWCH2, FNBP4, FOXK2, FOXRED1, FOXRED2, FRG1, FRMD5, FRYL, FTL, FUS, FYN, FZD1, G3BP2, GABPB2, GALK2, GALNT18, GALT, GAPDH, GART,
GAS2L3, GBA1, GBF1, GBP1, GBP2, GBP3, GCAT, GCSAM, GCSH, GDAP2, GDI2, GDPD1, GFM2, GGA1, GGCT, GGPS1, GHDC, GIN1, GINS2, GINS4, GIPC1, GIT2, GLA, GLCCI1, GLIPR1L2,
GLO1, GLRX5, GLS, GLS2, GLYR1, GM2A, GMPPB, GNA11, GNB2, GNPTG, GOLGB1, GOLPH3L, GOLT1B, GOT1, GPAT4, GPATCH2, GPCPD1, GPR108, GPR183, GPR65, GPX4, GRN, GRPEL1, GRPR, GSTCD,
GSTT1, GTF2E1, GTF2H1, GTF3C1, GTF3C5, GTPBP10, GTSE1, GUCY1B1, H1-4, H2AC12, H2AC20, H2AC25, H2AC4, H2AC8, H2AJ, H2AX, H2AZ1, H2BC11, H2BC13, H2BC18, H2BC26, H2BC5, H3-3A, H3-5, H3C13,
H3C14, H3C15, H3C2, H4C1, H4C11, H4C12, H4C13, H4C14, H4C15, H4C16, H4C2, H4C3, H4C4, H4C5, H4C6, H4C8, H4C9, HABP4, HACL1, HACL2, HAGH, HAUS8, HBP1, HDAC1, HDAC11,
HDAC2, HDAC6, HEATR5A, HEMK1, HERC3, HERPUD2, HES1, HGS, HIBADH, HINFP, HINT1, HIP1, HJURP, HLA-DQA1, HLA-DQA2, HLTF, HMG20A, HMGB1, HMGB2, HMGB3, HMGCR, HMGCS1, HMGN3, HMMR, HNRNPA1,
HNRNPA1L2, HNRNPA1L3, HNRNPAB, HNRNPC, HNRNPCL1, HNRNPCL2, HNRNPCL4, HNRNPH2, HNRNPR, HNRNPU, HOMEZ, HOXA1, HPS5, HRAS, HSD17B12, HSPA13, HSPA14, HSPA2, HSPA5, HSPA9, HTT, HYCC1, HYCC2, HYOU1, IARS1,
IBTK, ID2, IER5L, IFFO1, IFI27, IFI27L1, IFI27L2, IFRD2, IFT122, IFT140, IFT27, IGHMBP2, IGSF9B, IK, IL10RA, IL6ST, ILF2, IMMT, IMP3, INCENP, INTS11, INTS12, INTS6, INTS7, INTS9,
IP6K1, IPO11, IPO4, IQCB1, IRF1, IRF7, IRF8, IRF9, ISCA2, ISOC2, ISY1, ISY1-RAB43, ITFG2, ITGAL, ITPR2, IZUMO4, JMJD4, JMJD6, JMJD8, JPT1, KANK3, KANSL2, KAT5, KATNIP, KBTBD8,
KCNJ13, KCTD16, KCTD21, KCTD5, KCTD7, KDM3A, KDM3B, KDM4A, KDM4D, KDM4E, KDM4F, KDM5A, KDM5C, KDM6A, KHDC4, KHDRBS2, KIAA0825, KIF18B, KIF20A, KIF22, KIF23, KIF2C, KIFBP, KLF10, KLF5,
KLHDC10, KLHL25, KLHL28, KMT5A, KNTC1, KPNA2, KPNA4, KPNB1, KRABD5, KRCC1, KSR1, KYAT3, L3MBTL2, LACTB2, LAMP1, LAMTOR1, LAS1L, LBR, LCA5, LCMT1, LCP2, LETM2, LETMD1, LIAS, LILRA1,
LILRA2, LILRA3, LILRA4, LILRA6, LILRB1, LILRB2, LILRB5, LIMA1, LIN37, LIN7C, LIPT1, LIX1L, LMAN2, LMAN2L, LMBR1L, LMBRD2, LMCD1, LMLN, LNX2, LPCAT3, LPXN, LRRC14, LRRC28, LRRC8B, LRRC8D,
LSG1, LSM1, LTN1, LTV1, LYRM7, LZTFL1, M6PR, MACO1, MADD, MAEA, MAF1, MAGT1, MAML1, MAN1B1, MAN2B1, MAN2C1, MANF, MAP2K3, MAP9, MAPK14, MAPK9, MAPKBP1, MAPRE1, MARK3, MAT2A,
MAVS, MBD4, MBTPS2, MCCC1, MCCC2, MCM10, MCM3, MCM5, MCM6, MCU, MDH1, MDP1, ME2, MEAK7, MED19, MED29, MED30, MED7, MED8, MEF2D, MEGF9, METTL13, METTL14, METTL17, METTL23,
METTL27, MFSD12, MFSD2A, MGAT2, MIER1, MIIP, MITD1, MKRN2, MLH1, MLLT1, MLX, MMAB, MMACHC, MMUT, MNDA, MNS1, MNX1, MON1B, MORN1, MOSPD3, MPC1, MPHOSPH8, MPZL1, MRE11, MRPL18,
MRPL21, MRPL28, MRPL30, MRPL34, MRPL37, MRPL4, MRPL40, MRPL41, MRPL44, MRPL50, MRPL58, MRPS12, MRPS14, MRPS17, MRPS18C, MRPS21, MRPS23, MRPS27, MRPS30, MRPS31, MRTFA, MSANTD4, MSH2, MSRB1, MSTO1,
MTERF2, MTF1, MTFR1, MTFR2, MTHFD1, MTHFD2, MTMR4, MTMR9, MTOR, MTR, MTREX, MTRR, MUTYH, MVD, MVK, MXD3, MYL12A, MYL12B, MYO1E, MZT1, NAA10, NAA38, NAA60, NABP2, NADK,
NADK2, NAP1L4, NAPA, NAPG, NARS1, NAT10, NAXD, NBR1, NCAPD2, NCBP2, NCBP2L, NCDN, NCF4, NCK1, NCKAP1L, NDUFA11, NDUFA2, NDUFA3, NDUFA5, NDUFA6, NDUFAF1, NDUFAF2, NDUFB11, NDUFB3, NDUFS8,
NDUFV3, NEK10, NEK2, NELFA, NEU1, NEURL3, NF2, NFATC2IP, NFE2L2, NFKBIB, NFYA, NFYB, NHLRC3, NIBAN1, NICN1, NIPAL3, NKIRAS1, NLRP1, NMT1, NOD2, NOL6, NOL8, NPHP4, NR1H2, NR3C1,
NR3C2, NR4A2, NRBP1, NRDC, NRXN2, NSA2, NSDHL, NSL1, NSMCE1, NT5C2, NUAK2, NUBP2, NUCB1, NUCB2, NUCLEOLIN, NUDC, NUDT16, NUDT16L1, NUDT2, NUDT21, NUDT5, NUDT6, NUFIP2, NUMB, NUP42,
NUP54, NUP62CL, NUP88, NUP93, NUP98, NUSAP1, NWD1, NXT1, OAT, OAZ1, ODF2, OGFOD1, OGFOD2, OIP5, OR5D18, ORC2, ORC3, ORMDL1, OS9, OSBP, OSBPL2, OSCP1, OSGEP, OTUB2, OTUD5,
OXNAD1, P2RY10, P4HB, PA2G4, PACSIN2, PADI2, PAFAH1B3, PAICS, PAIP2B, PAK6, PALS1, PAN2, PBLD, PBX4, PBXIP1, PC, PCCA, PCF11, PCLAF, PCNA, PCP4L1, PCYOX1L, PCYT1A, PDCD10, PDCD11,
PDCD4, PDCD6, PDCL, PDE4A, PDIA4, PDIA6, PDP2, PDZD7, PEDS1, PEDS1-UBE2V1, PER1, PEX19, PEX7, PFDN4, PFN4, PGAP2, PGD, PGK1, PGP, PGRMC2, PHB1, PHF5A, PHKG2, PHRF1, PI4K2A,
PIAS3, PIBF1, PICALM, PIGA, PIGN, PIGT, PIH1D2, PIK3C3, PIK3R3, PILRB, PIM3, PIMREG, PIN1, PIN4, PITRM1, PKM, PKN2, PKNOX1, PLA2G6, PLEKHH2, PLIN3, PLK1, PLK4, PLPBP, PMF1,
PMF1-BGLAP, PMPCB, PMS2, PMVK, PNKD, PNN, PNPO, PNRC2, POGLUT2, POLD2, POLD4, POLE2, POLM, POLR1B, POLR1D, POLR1G, POLR2I, POLR2L, POLR3A, POLR3F, POLR3GL, POLR3H, POLR3K, POLRMT, POM121,
POM121B, POM121C, POP5, POR, PPFIA1, PPFIBP1, PPIA, PPIB, PPIF, PPIL1, PPM1K, PPOX, PPP1R12B, PPP1R13L, PPP1R7, PPP2R1A, PPP2R5E, PPP3CB, PPWD1, PQBP1, PRADC1, PRC1, PRCC, PRKAB2, PRKACA,
PRKCSH, PRMT5, PROSER1, PRPF40A, PRPF8, PRPSAP2, PRR11, PRR13, PSAT1, PSMA3, PSMA5, PSMA6, PSMB3, PSMC1, PSMC3IP, PSMD11, PSMD13, PSMD3, PSMD4, PSME3IP1, PSPH, PTBP1, PTCD2, PTDSS1, PTK2B,
PTMA, PTPDC1, PTPN1, PTRH1, PXMP4, PYCR2, PYHIN1, QPCTL, QRSL1, QTRT2, RAB11B, RAB11FIP1, RAB18, RAB40A, RAB40AL, RAB40B, RAB5B, RAB5C, RAB8A, RABL3, RAD51AP1, RAD51B, RAD52, RAD54L, RAD9A,
RALB, RALBP1, RALGPS1, RANBP10, RANGAP1, RARS2, RASSF7, RBAK, RBM10, RBM14, RBM14-RBM4, RBM15, RBM27, RBM39, RBM4, RBM42, RBM48, RBM5, RBM6, RBMX, RCL1, RCN2, REC8, RECQL, RECQL4,
RECQL5, REEP6, RER1, RERE, RFWD3, RFX2, RFX5, RGS9BP, RHBDD3, RHPN1, RIF1, RMI2, RNASE4, RND1, RNF103-CHMP3, RNF121, RNF181, RNF26, RNF31, RNF34, RNF4, RNFT2, RP2, RPA2, RPAIN,
RPL13A, RPL14, RPL17, RPL18A, RPL24, RPL36A, RPL36AL, RPL6, RPL9, RPLP0, RPLP0P6, RPLP2, RPN1, RPN2, RPS10, RPS11, RPS14, RPS19, RPS19BP1, RPS24, RPS27, RPS29, RPS7, RPUSD2, RPUSD3,
RRBP1, RRM2, RRN3, RRN3P2, RRP9, RSBN1, RSBN1L, RSPH4A, RSPRY1, RTN4, RTN4IP1, RTP4, RUNX1, RUNX3, RUVBL1, RWDD1, RWDD4, S100A13, SACK1D, SAMM50, SAP130, SAP30BP, SAP30L, SARNP, SAT2,
SAXO6, SC5D, SCAI, SCLT1, SCLY, SDCCAG8, SDF2L1, SDF4, SDHB, SEC22A, SEC23IP, SEC61G, SEL1L, SELENOI, SELENOO, SEMA4F, SEMA6C, SENP2, SEPHS2, SERINC3, SERTAD1, SESN2, SF1, SF3A3, SF3B4,
SF3B5, SF3B6, SFPQ, SFXN3, SHARPIN, SHC1, SHCBP1, SHKBP1, SHMT1, SHPK, SIRT2, SKA2, SKAP2, SKP2, SLC11A2, SLC19A2, SLC1A5, SLC25A19, SLC25A28, SLC25A3, SLC25A32, SLC25A36, SLC25A37, SLC25A44, SLC26A2,
SLC26A6, SLC2A6, SLC33A1, SLC38A10, SLC38A7, SLC39A1, SLC39A3, SLC39A9, SLC43A2, SLC46A3, SLFN5, SMAD2, SMC3, SMG5, SMUG1, SNRNP25, SNRNP27, SNRNP40, SNRNP70, SNRPA, SNRPD3, SNRPF, SNRPG, SNRPGP15, SNX11,
SNX13, SNX15, SNX32, SNX5, SOCS5, SORT1, SOX4, SP140, SP140L, SP2, SPAG5, SPAG8, SPATA17, SPATA24, SPC24, SPCS2, SPCS3, SPPL3, SPRYD3, SPTY2D1, SQLE, SREK1IP1, SRF, SRM, SRP19,
SRP54, SRP9, SRPRA, SRRM1, SRSF2, SRSF8, SS18L2, SSBP3, SSR3, SSR4, SSX2IP, ST3GAL3, ST8SIA4, STAM2, STAMBP, STARD3NL, STARD5, STARD7, STAT2, STIL, STN1, STOML1, STRIP2, STX16, STX18,
STX5, SUFU, SUGT1, SUN1, SUOX, SUPT7L, SUV39H1, SUV39H2, SUZ12, SWSAP1, SYNGR4, SZT2, TACC3, TADA1, TAF11, TAF12, TAF4B, TAF6L, TAF7, TARBP2, TARDBP, TARS1, TARS2, TASP1, TATDN3,
TBC1D19, TBC1D22B, TBC1D23, TBCCD1, TCEANC, TCERG1, TCP11L2, TCTN2, TCTN3, TDG, TDRD3, TDRKH, TECPR1, TECR, TENT5B, TERF1, TFB1M, TFB2M, TFCP2, TFE3, TGOLN2, THAP1, TIGD3, TIMM17A, TIMM44,
TIMMDC1, TK1, TLE3, TLE4, TLN1, TM2D2, TM7SF2, TMBIM6, TMCC2, TMED10, TMED2, TMEM116, TMEM120A, TMEM126B, TMEM129, TMEM160, TMEM161A, TMEM161B, TMEM167A, TMEM167B, TMEM17, TMEM170A, TMEM183A, TMEM183BP, TMEM184C,
TMEM205, TMEM217, TMEM217B, TMEM222, TMEM42, TMEM45A, TMEM59, TMEM60, TMEM63C, TMEM67, TMEM79, TMEM9, TMEM91, TMEM94, TMEM97, TMF1, TMPO, TMTC3, TMTC4, TNFRSF10A, TNFRSF10B, TNFRSF10C, TNFRSF10D, TNFRSF14, TNKS,
TNPO3, TOMM40L, TOMM5, TOMM70, TOP2A, TOX4, TPD52L2, TPP1, TPP2, TPRA1, TPRG1L, TPST1, TPX2, TRA2B, TRAF2, TRAFD1, TRAIP, TRAPPC11, TRIM11, TRIM35, TRIM68, TRIP4, TRMT10C, TROAP, TSLIG3B,
TSLIG3C, TSPAN15, TSPAN3, TSPAN31, TSPAN4, TSPYL1, TSPYL2, TSPYL6, TTBK2, TTC14, TTC21B, TTC4, TTF2, TTK, TUBA1C, TUBB4B, TULP3, TUSC2, TXNDC16, TXNDC9, TXNIP, TYK2, TYSND1, TYW1, TYW1B,
UBB, UBE2B, UBE2C, UBE2F, UBE2I, UBE2T, UBE3B, UBFD1, UBR1, UBR7, UCHL3, UMPS, UPRT, UQCC1, UQCRC2, UQCRQ, USP30, USP32, USP35, USP37, USP6, USPL1, UTP11, UVRAG, UXT,
VAMP1, VASH2, VAV1, VBP1, VCP, VEZT, VIRMA, VPS4A, VPS4B, VPS72, VRK1, VRK3, WAPL, WARS1, WASF2, WBP1, WBP2, WDFY2, WDPCP, WDR19, WDR20, WDR25, WDR3, WDR36, WDR45,
WDR59, WDR6, WDR81, WDR83, WDTC1, WEE1, WFS1, WRAP73, WTAP, XAB2, XBP1, XKR9, XRCC1, XRCC3, XRCC4, XRRA1, YBX1, YIF1A, YIPF2, YIPF4, YIPF5, YJU2, YJU2B, YPEL2, YTHDC2,
YWHAB, YWHAQ, YY1, ZBED5, ZBTB11, ZBTB3, ZBTB40, ZC3H4, ZC3H6, ZCCHC17, ZDHHC12, ZDHHC13, ZDHHC16, ZDHHC24, ZDHHC9, ZFAND2A, ZFAND4, ZFP1, ZFP91, ZFPL1, ZFYVE21, ZKSCAN5, ZMAT2, ZMYM2, ZMYM5,
ZMYND8, ZNF107, ZNF117, ZNF124, ZNF136, ZNF143, ZNF174, ZNF207, ZNF208, ZNF235, ZNF267, ZNF277, ZNF324, ZNF324B, ZNF333, ZNF367, ZNF394, ZNF397, ZNF408, ZNF410, ZNF418, ZNF431, ZNF486, ZNF490, ZNF493,
ZNF506, ZNF507, ZNF526, ZNF569, ZNF574, ZNF595, ZNF597, ZNF600, ZNF646, ZNF670, ZNF679, ZNF689, ZNF708, ZNF709, ZNF716, ZNF718, ZNF722, ZNF726, ZNF728, ZNF729, ZNF732, ZNF735, ZNF775, ZNF791, ZNF8,
ZNF878, ZNF880, ZNF90, ZNF91, ZNF99, ZNHIT2, ZNHIT3, ZNRF2, ZRANB2, ZRANB3, ZSCAN12, ZSCAN2, ZSCAN30, ZSWIM1, ZSWIM3, ZWINT

Gene set: PMC8755441-mmc3.xlsx-IRF3-Up-IRF3-GM12878
Study: PMC8755441
